# SOHLH1 (spermatogenesis and oogenesis specific basic helix-loop-helix 1)

Organism: Homo sapiens
Source: ChEA3, Enrichr query co-occurrence library
Content: the 300 genes that most often appear with the factor in gene lists submitted for enrichment analysis

Co-occurring genes (298):
CACNA1A, S100G, KCNT1, SATB2, JPH3, ITPKA, PAEP, HES2, FANCA, CHD6, PLPPR3, KCNS1, LRIG1, EGR1, NR5A1, TFCP2L1, FADS1, CHEK2, LAMB3, CADPS2, PDE2A, C1QTNF1, CPAMD8, PTP4A3, CXCL10,
IGFBP2, NOL3, NCOA3, MLF2, DLGAP2, ASTN1, COL20A1, LOXL2, PXDN, KCNH4, ASGR2, SYT12, CDK5R2, RYR1, LGALS12, TINAGL1, ZBTB16, CHTF18, LPAR1, CHGA, EEF1A2, PNOC, COLEC11, RGS4, UBE2T,
NR2F1, CDH19, MEIS3P1, VSIG2, CPLX1, HOOK2, BHLHE40, NAPSA, HOOK1, ASB2, HECA, CTCFL, CDKN3, MGAT5B, DISP3, DLEC1, NEFL, LAMC2, MRTFA, TRPM2, GTPBP4, GDF15, LHX2, GABRD, CUX2,
SHISA2, PCSK1, CCDC177, SERPINB8, LHFPL3, SLC6A2, TRIM54, VGF, STAC2, KRT19, GRM4, MELTF, CYP21A2, NPPC, SLC24A2, FZD9, DMKN, PKN1, SCN4B, SYCP2, PCDHGA5, ANK1, CCNO, PENK, OLFM1,
NPTX2, SCN10A, AURKB, COL5A1, SDC4, TRAIP, KCNJ4, GPRIN1, NAP1L5, CSTB, NANOS2, TIAM1, POLR2D, LTK, ECM1, SYCE1, NTRK2, GRIN2A, CREM, ABCC12, CXXC1, FANCD2, DHX8, NEFH, MYT1L,
PIK3R1, DPYSL5, HR, PTGS2, CPNE1, KCNMB3, NOL6, CAMK2B, ADH7, CDCA8, HS3ST2, FANCI, PLK5, EGR2, KRT14, CELSR1, SH3BP1, CNIH2, NKD2, SYT2, VSTM2L, CALB1, EGR4, ABCC8, MMP25,
COL7A1, DPYSL2, DLK1, NEURL1, CACNA1E, TMEM132D, LINGO1, UBE2QL1, FMO4, CDH4, SYT13, CDC25B, REXO2, EMX1, CYP1A1, KCNH5, TGFBI, CIDEA, ATP2B4, SYT5, RGS20, SGK3, NGEF, CPNE9, NELL2,
ADGRB1, GALNT9, RPH3A, MGP, LDHD, ODAD3, IGFBP3, FOS, TESC, JUNB, GRIN3A, KRT23, PKDCC, AUNIP, UCHL1, COX6A2, ISLR, CMTM8, IGF1, TIAM2, KCNK12, CAMKV, PDPK1, POU6F2, DTL,
WT1, VWA5B1, MOCOS, MB, RASD1, DDR2, EGFL7, GDAP1L1, POU3F2, EPHA10, PLCH2, CDC42EP5, ROBO3, PCDHB16, CCK, PPP1R1B, AMPH, SOAT2, CITED4, CEBPA, FANCB, RFX4, YBX2, KRT17, CBLN2,
PKD2L1, MTCL1, AK8, EPHX1, KCNB1, TYRP1, CNTN5, ETS1, SOSTDC1, CHRM3, IGFBP6, CDKN1A, CACNA1B, MAEL, SACK1D, BCAS1, POU3F1, SCN5A, PAH, TDRD9, LY6D, MKX, STAT4, MAFB, TNNT1,
PKNOX2, ATCAY, BRCA1, PCP4, CACNA1H, UMODL1, TRAPPC9, KCNH1, MIXL1, MYL9, SLC12A5, PSMA7, NPAS1, ETV4, FOXG1, PGF, STXBP5L, HHAT, FBLN7, RAD51, NLGN1, CLSPN, HCRTR1, CAMK2N1, FOSL2,
FBLN2, SHANK2, HAPLN4, HCN1, KHSRP, FST, PHYHIP, RBFOX1, ONECUT2, SLC47A1, CREG2, BMP2, WFDC2, KCNQ2, S100A9, GPR88, SLC30A3, PEG10, RASD2, RASGRF1, ID4, KLF5, CDH18
